Organism: Rattus norvegicus
Source: Gene Ontology annotations
Aspect: biological process
Evidence codes: IBA biological aspect of ancestor; IDA direct assay; IEA electronic annotation; IMP mutant phenotype; ISO sequence orthology; ISS sequence or structural similarity

Genes annotated directly (9):
- Cracr2a (calcium release activated channel regulator 2A): involved in, ISO
- Cracr2b (calcium release activated channel regulator 2B): involved in, ISS; IEA; ISO
- Ms4a1 (membrane spanning 4-domains A1): involved in, IEA; ISO
- Orai1 (ORAI calcium release-activated calcium modulator 1): acts upstream of or within, ISO | involved in, IMP PMID:21389210; ISS; IBA; ISO
- Orai2 (ORAI calcium release-activated calcium modulator 2): involved in, ISO
- Orai3 (ORAI calcium release-activated calcium modulator 3): acts upstream of or within, ISO | involved in, IBA; ISO
- Srl (sarcalumenin): acts upstream of or within, ISO
- Stim1 (stromal interaction molecule 1): acts upstream of or within, ISO | involved in, IMP PMID:21389210; IDA PMID:27237974; ISS; IBA; 1 more
- Stimate (STIM activating enhancer): involved in, ISS

GO term: store-operated calcium entry
A calcium ion entry mechanism in the plasma membrane activated by the depletion of calcium ion from the internal calcium ion store in the endoplasmic reticulum.
Identifier: GO:0002115
Synonyms: capacitative calcium entry; SOCE; store-operated calcium import
Parent terms: is a calcium ion transport
